microRNA set: protein localization to cell periphery (GO:1990778)
Species: Mus musculus
Database: miEAA, GO Annotations indirect mature

microRNAs (22):
- mmu-miR-324-3p
- mmu-miR-466o-3p
- mmu-miR-3082-5p
- mmu-miR-149-5p
- mmu-miR-5101
- mmu-miR-297a-5p
- mmu-miR-342-5p
- mmu-miR-26a-5p
- mmu-miR-466l-5p
- mmu-miR-758-3p
- mmu-miR-466m-3p
- mmu-miR-466k
- mmu-miR-466d-5p
- mmu-miR-466i-5p
- mmu-miR-223-3p
- mmu-miR-3066-5p
- mmu-miR-380-5p
- mmu-miR-582-3p
- mmu-miR-706
- mmu-miR-759
- mmu-miR-7b-5p
- mmu-miR-361-5p
